# phospholipase inhibitor activity

Organism: Rattus norvegicus
Source: Gene Ontology annotations
Aspect: molecular function
Evidence codes: IBA biological aspect of ancestor; IEA electronic annotation; ISO sequence orthology

Binds to and stops, prevents or reduces the activity of a phospholipase, an enzyme that catalyzes of the hydrolysis of a phospholipid.

Genes annotated directly (2):
- Angptl3 (angiopoietin-like 3): enables, IBA; IEA; ISO
- Apoc1 (apolipoprotein C1): enables, IBA; ISO

Genes annotated directly: enables, IEA (4):
- Anxa1 (annexin A1)
- Anxa2 (annexin A2)
- Anxa3 (annexin A3)
- Pinlyp (phospholipase A2 inhibitor and Ly6/Plaur domain containing)

Further genes annotated to more specific terms (3):
- Anxa8 (annexin A8)
- Ppt1 (palmitoyl-protein thioesterase 1)
- Snap91 (synaptosome associated protein 91)

Identifier: GO:0004859
Parent terms: is a lipase inhibitor activity
Child terms with annotated genes: phospholipase A2 inhibitor activity (5); phospholipase D inhibitor activity (1); phospholipase C inhibitor activity (1)
